# OVMANA

Organism: Homo sapiens
Source: Harmonizome dataset CCLE Cell Line Gene CNV Profiles
Set type: cell line
Association: gene-cell line associations by copy number variation of gene across cell lines
Measurement: copy number variation by microarray

Human ovarian carcinoma cell line from clear cell adenocarcinoma. (BRENDA Tissue and Enzyme Source Ontology, BTO_0003500)

High copy number (1068):
MIR4263, SNX17, ZNF513, FTH1P3, PPM1G, KRTCAP3, FNDC4, NRBP1, GCKR, IFT172, BABAM2-AS1, SPATA31H1, RBKS, MRPL33, CCDC121, GPN1, SUPT7L, SLC4A1AP, ZNF512, BABAM2, POU6F2, SNORD53, KIAA0930, MIR1249, UPK3A,
RIBC2, SMC1B, FBLN1, SIRAL2, ZC3H7A, ZNF180, ATXN10, NUP50, ZNF724, ZNF91, ZNF726, HAVCR1P1, WDR43, GPRC5A, PKD1L1-AS1, ZNF229, CEACAM20, CEACAM22P, USP3-AS1, FBXL22, ZNF254, ARHGAP15, APH1B, CA12, PABPC1P2,
RAB8B, ZEB2-AS1, SUN3, HUS1, C7orf57, UPP1, PKD1L1, SHTN1, EMX2, VAX1, KCNK18, MIR3663, EMX2OS, CLPTM1, SLC18A2, APOC2, APOC4-APOC2, RELB, APOC4, APOC1P1, APOC1, LYPD6, IGSF23, USP3, VRK2,
ACVR2A, ORC4, ZNF675, ZNF681, RPSA2, RND3, ZEB2, ERLEC1, CHAC2, ARL5A, CFAP36, PPP4R3B, MMADHC, MIR4531, PVR, PDZD8, APOE, LYPD6B, BCAR4, RPS27A, MTIF2, CLHC1, PRORSD1P, KYNU, KRTAP9-2,
HERC1, MIR3682, GPR75, PSME4, SUMO1P1, MIR4756, BCAM, CBLC, TEX41, PSG1, CEACAM19, CEACAM16, TOMM40, NECTIN2, STAM2, CACNB4, GPR75-ASB3, ASB3, MIR217, MIR216A, EFEMP1, CCDC85A, ABCA13, PNPT1, KIF5C,
FANCL, EPC2, PRKCH, HNMT, RIF1, MIR4773-2, MIR4773-1, TNFAIP6, NMI, RBM43, NEB, LINC01122, PFDN4, BCL3, LINC01120, RAB6D, WDSUB1, CYP24A1, PRPF40A, QTMAN, MIR216B, NXPH2, SPOPL, SGPP1, SYNE2,
RTN4, DAB2IP, RBM18, LHX6, ZNF217, MIR4478, MORN5, ERCC3, CYP27C1, MAP3K2, PROC, MIR4783, IWS1, HS6ST1, YY1P2, FAM168B, PLEKHB2, ARHGEF4, EML6, TSPYL6, HBZ, CFC1, CCDC74A, GPR148, AMER3,
LYPD1, LINC03124, CDRT15P3, ARL6IP6, LOC401010, ACOXL, MAP3K19, RAB3GAP1, ST6GAL2, RGPD3, BCL2L11, TTLL11, TANC1, NDUFA8, RPL23AP32, LIMS2, GPR17, MYO7B, SFT2D3, UGGT1, GYPC, MARCHF7, CD302, ZRANB3, FMNL2,
DAPL1, POTEE, LOC440910, DPP10-AS1, AMMECR1L, SAP130, POLR2D, WDR33, CIMIP6, TSHZ2, LCT, MCM6, LOC100507600, CXCR4, DARS1, ECRG4, UXS1, ACMSD, CCNT2, CCNT2-AS1, SOWAHC, ZC3H8, ZC3H6, RGPD8, MERTK,
TMEM87B, FBLN7, ANAPC1, PLGLA, SEPTIN10, SULT1C3, MIR128-1, UBXN4, MCEE, LOC100499194, EHD3, XDH, CYP4F30P, NCK2, TBR1, PSMD14, MIR4785, RAB6C-AS1, RAB6C, LOC389033, BAZ2B, DNAAF10, PNO1, LOC285000, SLC4A10,
SLC5A7, POU3F3, SLC20A1, FLJ42351, CHCHD5, POLR1B, TTL, SULT1C2, SULT1C4, SULT1C5P, IL1A, IL1B, IL36RN, IL36A, IL36B, IL38, IL37, IL36G, PRR5-ARHGAP8, LINC01191, DDX18, NR4A2, LIMS1, GCG, DPP4,
B3GALT1, IFIH1, FAP, GCA, INSIG2, FAM138B, MYADML, TRMT61B, CCDC150, LOC100130452, LOC100144595, RPRM, CAPN14, GALNT14, TANK, NLRC4, YIPF4, SLC30A6, MIR4784, LOC150776, STAMBP, C2orf78, DUSP11, ACTG2, TPRKB,
DGUOK, MTHFD2, TET3, MOB1A, BOLA3-DT, BOLA3, BMP10, ARHGAP25, PROKR1, C1D, TSLIG2, CNRIP1, PLEK, PPP3R1, MRPS9, DPY30, CCDC138, FBXO48, RANBP2, EDAR, MIR4765, CKAP2L, PANTR1, LBX2, PCGF1,
TLX2, LBX2-AS1, HK2, CCDC93, WBP1, DQX1, MOGS, TTC31, CCDC142, MRPL53, MED15P9, CCDC74B, SEMA4F, INO80B-WBP1, C2orf81, WDR54, INO80B, RTKN, GPD2, POLE4, PCARE, TACR1, MIR3679, LINC01114, LINC01102,
LOC100287010, DOK1, M1AP, FOXD4L1, NFU1, LOC100133920, SNORA36C, GFPT1, KCNH7, LOC100271832, MIR4267, TSLIG3A, FAR2P2, STK17B, GTF3C3, MIR4782, ACTR3, SLC35F5, AUP1, LOXL3, HTRA2, KCNJ3, EGR4, SPAST, RAB11FIP5,
PLA2R1, MARCO, SRD5A2, EN1, MEIS1-AS3, MIR4778, ETAA1, DBI, C2orf76, C1QL2, STEAP3, PPP1CB, SLC8A1, GKN2, MIR3126, SPDYA, WASH2P, DDX11L2, SH3RF3-AS1, MIR4265, TTC27, MIR4266, SH3RF3, GCC2, XIRP2,
MIR5000, SLC4A5, DCTN1, DCTN1-AS1, TMEM185B, TUBA3E, EPB41L5, MZT2B, SMPD4, CLIP4, FOSL2, SCN7A, TFCP2L1, LINC01101, INHBB, RALB, CHST10, NMS, TOGARAM2, LOC100505716, ANTXR1, TMEM163, GRID2IP, IMP4, VMA22,
FAM220A, PTPN18, RAC1, KDELR2, DNAH7, KLHL41, BBS5, FASTKD1, RABL2A, RASGRP3, CYTH3, CCT7, FBXO41, SMYD5, NOTO, PRADC1, EMX1, SPR, LOC100289650, LOC644838, TMEM37, SCTR, DAGLB, FHL2, PLB1,
GPR45, TGFBRAP1, WDR4, GKN1, EVA1A, LONRF2, ACVR1C, ERMN, RNU4ATAC, CLASP1, PDCL3, PSD4, FIGN, SNRNP27, CERS6, ITGB6, RBMS1, MIR4774, ALMS1, CFAP221, TMEM177, AAK1, AIMP2, EIF2AK1, USP42,
NAT8, LINC00486, SLC39A10, TTC21B-AS1, LOC100506124, TTC21B, SCN1A, CFAP210, PHOSPHO2, PPIG, CERS6-AS1, HECW2, DHRS9, MYH14, PTPN4, IZUMO2, LOC654342, SFXN5, TGFA, PSG10P, ZNG1B, ANKRD53, CD207, OR7E91P, TEX261,
CLEC4F, FIGLA, ATP6V1B1, R3HDM1, PDE9A, NDUFV3, LBH, RPL31, CYP26B1, CYTIP, ACVR1, GALNT5, SNORD89, CNOT11, RNF149, MIR5696, STK39, GLI2, YPEL5, MXD1, ASPRV1, PAX8-AS1, CREG2, RFX8, MZT2A,
GRB14, SPC25, NOSTRIN, VAX2, LITAF, G6PC2, SPTBN1, SLC8A1-AS1, MALL, NPHP1, ABCB11, SCN3A, DYSF, ZNF638, MBD5, CSRNP3, IL1R1, RSPH1, TFF1, TMPRSS3, UBASH3A, ADD2, TSN, NIFK, NIFK-AS1,
GALNT3, GALNT13, GMCL1, SLC38A11, GCFC2, SNN, CCDC148-AS1, C2orf92, PAX8, CD8A, SNORA70F, MTLN, LOC100507334, CD8B, SNAR-H, LRP2, KLHL23, PHOSPHO2-KLHL23, SCN9A, ZAP70, PCYOX1, SNRPG, TIMCC, TIA1, SNORD92,
APLF, PMS2, RMI2, SLC37A1, VMP1, IL1RN, POTEF, TXNDC11, DNMT3A, NT5C1B, RDH14, NT5C1B-RDH14, LINC00309, SERTAD2, LOC339807, IL1R2, UPP2, TMEM182, SLC67A2, FAM234B, ACTR1B, COX5B, GSG1, ACTR2, MSGN1,
IL36R, STARD7-AS1, UGP2, SSB, METTL5, KCNS3, GPAT2, MIR558, SLC1A4, LOC400958, CEP68, PCBP1, MIR21, TMEM131, MPHOSPH10, PAIP2B, STAT1, TMEM17, LOC100132215, OTX1, DBIL5P2, TBC1D8, LINC01124, SP5, LOC645949,
CDC42EP3, SPRED2, PCBP1-AS1, MIR1301, OSR1, MIR4757, VPS54, ASTL, DUSP2, ADRA2B, LGALSL, MDH1, LOC100288911, SLC9A2, IL33R, LTBP1, UNC50, COA5, SLC9A4, IL18RAP, MIR4772, MGAT4A, MIR4434, AFTPH, RAB1A,
SLC35F6, CENPA, GTF3C2-AS1, MAP4K4, EIF2B4, NPAS2, GEN1, RAD51AP2, SMC6, VSNL1, CIAO1, TMEM127, STARD7, SCN2A, FAM161A, CCT4, MIR5192, NABP1, TEKT4, LOC442028, MAL, MRPS5, ANXA4, UBR3, FAHD2CP,
WDPCP, C2orf42, TXNDC9, B3GNT2, ANAPC1P1, MEIS1, CYP1B1, NEMP2, GGT8P, LCLAT1, LINC01512, STAT4, GORASP2, GAD1, CNGA3, INPP4A, POMC, MIR3127, GPATCH11, FEZ2, HEATR5B, GLS, ATL2, BCYRN1, ANKRD39,
ANKRD23, CNNM3, CNNM4, SEMA4C, DTNB, C2orf15, LIPT1, MITD1, MRPL30, KCNF1, REG1B, STRN, VIT, MFSD6, FBXO11, REG3G, LHCGR, IL18R1, CRACDL, PRR30, PREB, ABHD1, CGREF1, TCF23, INPP1,
CIB4, CIMIP2C, KCNK3, OST4, TRIM54, MPV17, SLC30A3, UCN, DNAJC5G, GTF3C2, AGBL5, TMEM214, SLC5A6, MAPRE3, TSGA10, CIMIP5, SLC66A3, FLJ33534, SNRNP200, COMMD1, ZNF514, ZNF2, FAM95A, ANKRD20A8P, FOXN2,
PPP1R21, PROM2, MIR4429, ANKAR, MIR4261, LINC01816, FAHD2A, ATRAID, GTF2A1L, CAVIN2, TUBA3D, KCNIP3, PDIA6, PCGEM1, ATP6V1C2, STON1, DCAF17, METTL8, NOL10, CYP1B1-AS1, TAF1B, ODC1, SNORA80B, FAM178B, TLK1,
LINC00954, MYO3B, TTC32, AFF3, LMAN2L, FER1L5, NAT8B, NCKAP5, LYG2, CALM2, LINC01121, HNRNPLL, ASXL2, LRPPRC, MSH6, LINC01118, MCFD2, COBLL1, TTC7A, EMILIN1, KHK, OTOF, LRP1B, KIF3C, CEBPZ,
SULT6B1, CEBPZOS, LINC01119, EIF2AK2, MIR548AD, MYO1B, MRPL19, ITPRIPL1, NCAPH, XPO1, ANKRD30BL, MIR663B, PRKD3, NDUFAF7, APOB, EHBP1, ACYP2, QPCT, OSGEPL1, EXOC6B, EIF5B, ASNSD1, ORMDL1, SLC40A1, PMS1,
DPYSL5, CYBRD1, LYG1, VWA3B, STON1-GTF2A1L, CAD, TMEFF2, NAB1, NAGK, REG1A, GEMIN6, RMDN2, LOC375196, MORN2, DHX57, ARHGEF33, SOS1, ARID5A, KANSL3, LOC1720, TRIM43B, CENPO, PTRHD1, KCNG3, CDKL4,
STPG4, CRIM1, KCNK12, EPCAM, MIR559, LOC90784, HIBCH, CYS1, KLF11, LOC728819, GDF7, LDAH, DYNC2LI1, ABCG5, TUBD1, PLEKHH2, LOC388942, CPSF3, SIX3, SIX2, FSHR, ITGB1BP1, IAH1, PEX13, RAB10,
HADHA, LAPTM4A, PREPL, PPM1B, LOC100506274, GRASLND, CMPK2, RSAD2, RNF144A, SNORA70B, SLC3A1, CHRNA1, NEURL3, RRM2, REV1, KLHL29, LINC02898, SNORD94, LRRTM1, LINC00511, SLC25A12, DYNC1I2, HPCAL1, ADCY3, DNAJC27,
EFR3B, FAR2P1, RHOB, AKAP19, MTA3, ABCG8, GRHL1, MIR4264, SELENOI, DRC1, CNTNAP5, MAP4K3, CWC22, DEMA1, LOC339803, ADAM17, SANBR, PUS10, GAREM2, METAP1D, BCL11A, OXER1, FAHD2B, CAMKMT, HAAO,
MIR4262, WIPF1, ST3GAL5, WDR75, E2F6, SRBD1, NTSR2, REL-DT, REL, PAPOLG, MSH2, GREB1, TMEM247, ATAD2B, ATP6V1E2, CRIPT, RHOQ, PIGF, TRIM43, LINC00673, MIR4437, TP53I3, FKBP1B, SF3B6, WDCP,
MFSD2B, UBXN2A, PTCD3, YWHAQ, RAPGEF4-AS1, TMEM178A, BIRC6, REG1CP, REG3A, DNAJC27-AS1, ALMS1P1, LRATD1, CYB5B, LOC728730, HAT1, HADHB, ADGRF3, MIR1258, HS1BP3, DLX1, DLX2, TRABD2A, MIR4432, AHSA2P, LOC400940,
MSTN, FUNDC2P2, MIR933, ATP5MC3, SUCLG1, GPR155, MIR3125, LINC00487, COL3A1, MIR3606, MIR1245A, MIR1245B, NCOA1, DNAH6, NEUROD1, FAM228A, ITGA4, PFN4, FAM228B, EPAS1, ITGA6, SOCS5, LY75, PDK1, CHN1,
LPIN1, PKDCC, THUMPD2, COX7A2L, NUP35, LY75-CD302, DUSP19, SPMIP9, EIF2AK3, TGOLN2, MIR4435-2HG, LINC00299, ID2, LOC100506474, TRIB2, PPP1R1C, SILC1, TMSB10, DIRC1, ITPRID2, LNPK, PRKCE, SCRN3, CIRSR, SP9,
LINC01305, LOC284950, ACTR3BP2, ATOH8, LINC00570, USP34, ROCK2, ITSN2, DNAJC10, FRZB, FOXI3, EVX2, RPIA, SP3, ANKRD36BP2, LOC285074, NCKAP1, FKBP7, PJVK, PRKRA, TTN, TTN-AS1, ATF2, CCDC141, CYRIA,
PDE1A, FAM133DP, MIR4436A, HOXD13, TINCR, MIR3129, SYNRG, SOX11, LINC01116, MIR1246, LINC01249, SDC1, GNLY, OLA1, SAFB2, CDCA7, CERKL, POLR1A

Low copy number (843):
MUM1, RIN3, WNT1, CD6, RASSF6, HLA-DOB, LPAR1, ZNF563, ZNF20, GALNT15, ZNF709, STAU2, COX7B2, TRERF1, TIMM23, ZNF625, ZNF44, ZNF136, ZNF625-ZNF20, ZNF788P, SNRPN, LRCH2, CACTIN, TBXA2R, CACTIN-AS1,
GIPC3, DOHH, DAPK3, MIR637, HMG20B, MFSD12, TEKTIP1, PIP5K1C, TJP3, MRPL54, MATK, RAX2, APBA3, NMRK2, HLA-A, S1PR4, GNA15, NCLN, TLE6, SMIM24, CELF5, PDPR, MIR1227, PLEKHJ1, AMH,
MIR4321, ZNF827, TIMM13, LMNB2, SPPL2B, LSM7, PEAK3, OAZ1, JSRP1, LINGO3, LOC100288637, ARHGAP11B, FZR1, ZFR2, ATCAY, TLE5, ZNF556, ZNF555, ZNF554, ZNF77, ZNF57, ZBTB7A, SLC39A3, DIRAS1, SGTA,
GADD45B, CLEC18C, PKIB, LINC00923, DDX19B, SF3A2, TMPRSS9, EXOSC6, SMG1P7, EEF2, SNORD37, THOP1, PIAS4, IZUMO4, FCSK, LOC100506083, DDX19A, ST3GAL2, SNORD111, COG4, SNORD111B, SF3B3, GAMT, DAZAP1, RPS15,
ADAMTSL5, REEP6, PCSK4, C19orf25, MEX3D, MBD3, APC2, AARS1, MOB3A, AP3D1, GPATCH2L, ARHGEF7, ADAT3, SCAMP4, SEL1L, DOT1L, IL34, MKNK2, CSNK1G2-AS1, BTBD2, NDUFS7, PLK5, UQCR11, TGFB3, PPP3R2,
RNF20, CIPC, IRF2BPL, MTSS2, DIO2, EFNA2, ERG28, FAM174C, CSNK1G2, SLIRP-OT1, SLIRP, FLVCR2, SPTLC2, ALKBH1, SNW1, NOXRED1, NGB, MIR1260A, IFT43, MOK, TLE2, CINP, ZNF839, ABHD17A, PPP2R5C,
KLF16, NFIC, PGAP4, LINC00239, LRRC74A, VASH1, ARHGAP45, ABCA7, CCDC148, MIDN, ATP5F1D, CIRBP-AS1, NXPH1, MSANTD3-TMEFF1, CAVIN4, TMEFF1, VIPAS39, AHSA1, GSTZ1, TMED8, POMT2, SAMD15, MRGPRX1, GNA11, PKP4,
DIO3OS, DIO3, MIR1247, WDR20, HSP90AA1, TECPR2, ZNF189, ALDOB, MRPL50, BAAT, GRIN3A, ZDHHC22, KCNB2, MIR1909, LOC100288123, REXO1, MIR2278, VAC14-AS1, MIR140, MIR27B, MIR3074, MIR24-1, MIR23B, GOLGA5, ANGEL1,
POLR2E, ESRRB, ISM2, CIRBP, SNORA79, STON2, OR13C4, OR13F1, OR13D1, LOC286367, OR13C9, MSANTD3, STX17-AS1, PTPN21, COX8C, LYSET, MOAP1, GON7, UBR7, CHGA, ITPK1-AS1, MIR1972-2, MIR1972-1, SPATA7, BATF,
FLRT2, SLC35D2, CCDC180, NCBP1, XPA, TRMO, ANP32B, HEMGN, FOXE1, LINC01148, TCF3, ZC3H14, DLK1, SNORD113-2, MEG8, SNORD113-1, MIR127, SNORD114-4, SNORD114-5, SNORD114-6, SNORD114-1, MIR433, MIR432, MIR431, SNORD113-9,
SNORD113-4, SNORD113-5, SNORD113-6, SNORD113-7, MIR337, MIR136, MIR493, MIR2392, MIR665, SNORD114-2, RTL1, SNORD114-3, FANCC, GPX4, CBARP, GTF2A1, OR13C8, OR13C3, BTBD7, NIPSNAP3A, NIPSNAP3B, TEX10, NANS, TRIM14, TTC8,
ZNF367, PRXL2C, HABP4, LOC441455, ZNF510, ZNF782, LOC100132781, CLEC18A, HSD17B3, LOC158434, LOC100499484, SUGT1P4-STRA6LP-CCDC180, CTSV, GAS2L1P2, TMOD1, TDRD7, GSKIP, ATG2B, IFI27L2, HISLA, TDP1, SNORD114-28, SNORD114-29, MIR379, SNORD114-27,
MIR411, MIR380, MIR299, SNORD114-31, SNORD114-30, SNORD114-15, SNORD114-7, SNORD114-17, SNORD114-16, SNORD114-14, PPP4R4, SNORD114-19, SNORD114-10, SNORD114-18, SERPINA10, SNORD114-13, SNORD114-12, SNORD114-8, SNORD114-11, SNORD114-9, BEGAIN, PAPOLA, AK7, MIR770, MEG3,
VAC14, LGMN, SMC2, IFI27L1, IFI27, TAL2, FBP1, FBP2, TSHR, CALM1, FAM181A-AS1, FAM181A, CCDC197, STX17, SEC61B, ALG2, ANKS6, GALNT12, SERPINA5, SERPINA4, SERPINA13P, SERPINA12, SERPINA9, SERPINA11, NR4A3,
SYNE3, TCL1A, TCL6, TCL1B, SCARNA13, GLRX5, SNHG10, PNPLA4, SERPINA1, OTUB2, DDX24, MIRLET7A1, MIRLET7D, MIRLET7F1, SLC71A2, LINC02603, NUTM2F, MIR4291, BARX1, PTPDC1, TP63, CDC14B, LINC00092, MIR3173, DICER1,
TSTD2, NINJ1, FAM120AOS, BICD2, ANKRD19P, FGD3, MIR3651, SNORA84, LINC00475, NOL8, LOC100128361, OGN, MIR1185-1, MIR539, MIR889, MIR495, MIR376B, MIR487B, MIR543, MIR1185-2, MIR376A2, MIR376A1, MIR1193, MIR300, MIR381,
MIR654, MIR494, MIR376C, GPR65, MIR323A, MIR329-2, MIR329-1, MIR1197, MIR758, SNORD114-21, SNORD114-23, SNORD114-24, SNORD114-26, SNORD114-25, SNORD114-20, SNORD114-22, PSMC1, TMEM38B, TBC1D2, LINC00523, FKTN, LILRA3, SERPINA6, ERP44, SERPINA3,
TGFBR1, GPR68, LINC01550, ONECUT3, LOC100132077, ZNF169, TC2N, CATSPERB, ZFP1, SLC71A3P, ZNRF1, MLKL, LDHD, LOC158435, PDXDC2P-NPIPB14P, MIR7-1, QNG1, HNRNPK, SLC28A3, FAM120A2P, OMD, CYLC2, MIR154, MIR409, MIR656,
MIR382, MIR668, MIR485, MIR410, MIR323B, MIR134, MIR369, MIR412, MIR377, MIR541, MIR487A, MIR496, MIR655, LOC100128076, ASPN, SUSD3, IPPK, PLPPR1, NRDE2, WDR25, MARVELD3, ZNF821, IST1, ATXN1L, SNORA70D,
PHLPP2, TAT, SNORD71, SLC44A1, WWP2, FSD1L, FOXN3-AS2, PSMD7, NDUFB1, ATXN3, CPSF2, GSC, PRIMA1, GABARAPL2, ZNF23, CHST4, ZNF19, DIO2-AS1, SNORA11B, DGLUCY, PPP4R3A, CHST5, MIR4719, TNR, AOPEP,
RFWD3, FA2H, ISCA1, RMI1, GKAP1, DYNC1H1, FAM120A, WNK2, PHF2, LOC100506172, TMEM63C, SETD3, ZNF484, HCCAT5, TUT7, MEG9, SPATA31D5P, SPATA31D4, CAPN13, AP1G1, EML5, LINC00642, INVS, CORO2A, ERCC6L2-AS1,
IDNK, UBQLN1, CMTR2, TRIP11, UNC79, DICER1-AS1, TERF2IP, KARS1, ADAT1, GAS1, LOC100506834, C14orf132, TLE1, GADD45G, KIF27, NAA35, MON1B, MIR4670, NFIL3, SPTLC1, KLHL36, MIR4289, LOC286238, S1PR3, GLG1,
SPATA31D3, SPATA31D1, LOC100129316, VRK1, LOC100507346, SCAP, KCNK13, TMEM170A, ATP8B3, WFDC1, MIR4290, CLMB, MIR1910, LOC494127, LINC02872, CKS2, MIR3153, MLYCD, WDR59, DNAAF1, HSDL1, FOXN3-AS1, CTRB2, CTRB1, ERCC6L2,
GOLM1, NUDT7, SPATA31C2, ROR2, CDK20, MIR3910-1, MIR3910-2, ECM2, AUH, LINC01501, DUSP22, CIBAR2, ZDHHC7, DHODH, MIR5093, CLEC3A, RASEF, OR13C5, GINS2, CTSLP8, OR13C2, LOC286370, SLC6A10P, LOC392364, SPATA31E1,
ITPK1, SECISBP2, KCNK10, EMC8, TMEM231, RPS6KA5, SYCE1L, LOC389765, HCG4B, SLC24A4, CCDC85C, CCNK, MEAK7, COTL1, ADCK1, MTHFSD, FLJ30679, FOXC2, NXNL2, PMFBP1, LOC400548, EFCAB11, PKD1L3, LOC727710, LINC00311,
KCNG4, ABCA1, ADAMTS18, CFDP1, STK11, CTSL, LINC02914, FBLN5, CTSL3P, LOC440173, LOC100129345, CENPP, BDKRB2, MBTPS1, TLE4, UNQ6494, LOC146513, FOXF1, LOC441454, DIRAS2, FOXL1, CYBA, IL17C, MVD, CRISPLD2,
KIAA0513, SBNO2, CEP128, OSGIN1, TUNAR, LINC00917, TXNL4B, MAP1LC3B, BDKRB1, CNTNAP4, SEMA4D, SNAI3, LOC286359, C9orf153, SHC3, SDR42E1, VAT1L, MIR5189, ZFPM1, SPIN1, NTRK2, GABBR2, ZNF276, SPATA2L, VPS9D1-AS1,
CHMP1A, SPATA33, VPS9D1, CDK10, DPEP1, LOC400558, CDH15, SLC22A31, RFK, RPSAP9, MIR548AU, MAF, LINC00304, TTLL5, GSE1, ASB2, CEP78, VPS13A-AS1, DYNLRB2, CLMN, NECAB2, FOXB2, PCA3, PSAT1, C16orf95,
AGTPBP1, FENDRR, HSD17B2, USP10, ZNF469, MIR548AI, SNORD68, ACSF3, APRT, CDT1, C9orf40, CARNMT1, FANCA, CALB2, COX4I1, SNAI3-AS1, OVCA2, DPH1, MIR212, MIR132, OR1G1, OR1A2, IARS1, CLUH, OR1D2,
OR1A1, OR3A1, OR3A2, HIC1, LOC100129617, TRPM6, PTPN14, ZNF778, BCAR1, ZC3H18, CARD19, VPS13A, PABPN1L, TRAPPC2L, SPG7, KCNJ18, PTCH1, SNORD91B, TSR1, SNORD91A, SRR, CCDC144NL, MNT, KCNJ12, RNF166,
MIR1253, PAFAH1B1, OR1D4, OR1E2, OR1E1, OR3A3, ASPA, SPATA22, ZCCHC14, RORB, CPNE7, CA5A, GALC, SERPINF2, JPH3, ATP13A4, ZNF462, HSBP1, NMRK1, TRPV3, RPA1, CENPN, CMC2, P2RX5-TAX1BP3, TAX1BP3,
P2RX5, EMC6, BHLHA9, TRARG1, METTL16, CCDC88C, UGT2B17, MIR4720, MIR22HG, MIR22, TLCD2, WDR81, RTN4RL1, ATP2A3, P2RX1, OR3A4P, CAMKK1, LOC100287036, MYBBP1A, GGT6, SPNS2, TAF1C, CHST6, HASPIN, SLC7A5,
SLC38A8, SHPK, DHRS7B, CDRT15L2, MC1R, SPIRE2, TUBB3, CENPBD1P, TCF25, DEF8, ATMIN, GCSH, GNAQ, HP, HPR, CCDC144CP, MYO1C, PITPNA-AS1, OR1D5, INPP5K, RILP, SCARF1, PRPF8, ACOT11, PRDM7,
KLHDC4, TBC1D28, SERPINF1, KCNIP4, MIR3182, GOLGA8DP, SMYD4, AFG3L1P, C16orf46, SGSM2, CRK, GAN, NCBP3, SLC47A1, SLC43A2, ANXA1, MPHOSPH6, LINC02693
